Transcription factor: MXD3 (MAX dimerization protein 3)
Species: Homo sapiens
Database: ChEA3 tissue library, cervix
Content: genes co-expressed with the factor in samples of this tissue

Co-expressed genes (300):
C21orf58, LINC03040, HMBS, TSSK6, TUT1, PCP2, TULP1, UFSP1, HCFC1R1, WDR38, HEXIM2, STK16, DOC2GP, OXLD1, SSR4P1, H2BC20P, ACY1, ADGRF3, TMOD4, RPL7P30, CREB3L4, H1-12P, RP11-864I4.1, ARIH2OS, ST7L,
TLCD1, TRIM11, AC004980.7, RP13-122B23.9, ZNF408, PIGZ, HSD17B8, NENFP1, SEBOX, RP11-697E2.6, TOB2P1, OR8B9P, CHRNG, ZFAND2B, SENP3-EIF4A1, TMEM129, CRIPTOP7, AP001187.11, CATSPERH, ARMC7, TEX22, ZNF668, TMEM238, DNAJC30, CIMAP1A,
DUSP8P5, MARCHF10, CLDN19, RP11-505K9.3, TREHP1, BTBD18, TPI1P2, TMEM95, IFITM9P, RP11-760D2.12, RPL3L, AL358852.1, ELOCP28, C12orf57, TTLL13, DQX1, RPL7AP65, NKIRAS2, ABHD14A-ACY1, RP11-407P18.1, H2BC16P, SPATA25, LL0XNC01-138C3.2, MYL6BP1, AC073072.1,
NUP210L, CRIPTOP2, RP11-305E17.4, RP11-200A13.3, RP11-63K6.1, S100A1, AC012314.19, AC090958.1, MED26, H4C10P, RP11-5P18.1, RP11-98D18.7, RNF225, TMT1AP1, TMPOP2, RP11-408I18.9, DXO, EPB42, B3GALT4, LLNLR-271C9.1, RP11-434D2.9, RPS2P6, RTEL1-TNFRSF6B, AC073063.10, H4C15,
PPP1R1B, RP11-727F15.14, ARC, RP11-779O18.4, RNASEH2C, NANOS3, GNB3, LL0XNC01-39B3.1, RNF151, TAF10, ZNF263, CFAP57, TROAP, ZNHIT2, ELP6, GDF9, H3-4, RP3-522J7.5, GARIN5B, FBXL12, ABHD17AP3, ENO3, CTB-180A7.8, H2BC1, ADAM24P,
HIGD2B, COMMD5, RP11-430L17.1, TGIF1, GPR61, RP11-864G5.7, AIFM3, HASPIN, RP11-548K12.6, CH17-53B9.4, DHPS, RP11-109L13.5, DNM1P38, H2AC1, RP11-480D4.4, ARFIP2, ZAR1L, PTGDR2, H4C7, AQP2, ZC3H12A, ARPC5L, MED9, TRIM58, HIGD1AP5,
AGRP, CHCT1, RPL7P42, STX16-NPEPL1, C11orf68, ZNF79, NTRK1, RP11-779O18.2, ATP5MFP1, RP11-745A24.3, RP13-488H8.1, FBXO47, ARL16, KYNUP2, C10orf55, PABPC1P1, ARFRP1, TSGA10IP, RP11-574K11.27, BEST4, DBIL5P, ZNF319, RP11-173M1.5, CPA2, RP11-114H24.4,
CALR3, RUMY1, CHCHD2P3, DDX28, ABHD16B, ST13P21, ACSM6, ZNF8-ERVK3-1, DIS3L2P1, CYCSP2, LEKR1, RP11-548K12.4, RP11-793H13.10, AF131216.1, CES1P2, BRPF1, AC005786.3, TMEM150A, FANCG, IMPDH1P6, NPW, RP11-69H7.4, CH17-38B12.4, ICE2P1, PPP1R27,
PMS2P2, PEX16, ARHGEF39, SPEF1, AL022578.1, CIMIP2A, SACK1C, SSR1P2, ATP6V0A4, ABLIM2, C1orf35, FHOD1, RP11-745A24.1, THRSP, RAB41, MUS81, ERCC1, WSCD1, PIGO, RP11-478H13.4, OR7E18P, RTEL1, RAB26, SURF1, HIGD1AP13,
JMJD6, RP11-299J3.6, PEX10, IER2, WRAP53, MTND1P9, CYB561D2, EXOC3L4, AANAT, METTL23, RPL29P2, ZBTB48, TRAPPC14, PNKP, CTC-571O20.1, CTD-2623H2.7, CTC-308K20.4, RHOQP1, ATRIP, RP1-130L23.1, RP11-680G24.4, NFKB2, NIFKP9, H2AX, TSSC4,
PLEKHJ1, AC138744.2, GADD45B, MRPS10P1, ARFGAP2, SH2B1, H2AC25, NOP16, FASTKD4, RP11-792A8.3, RP11-465K4.4, ATXN7L2, RP11-744K17.8, SPATA33, BEST1, TPRA1, RP11-22C8.1, RP11-1109M24.12, OR7A5, TMCO6, POTEH, NIT1, LSMEM2, AXDND1, GLYCTK,
MIP, SLC35G6, CTD-2320J21.1, TMEM134, PEX6, TCTA, CPSF4, ZNF619P1, RP11-1017G21.3, ASTL, ZFPM1, RP11-671E7.1, RPL31P47, RP11-314N13.10, SHARPIN, TUBB1, SH2D2A, ANAPC2, WBP1, MRPL55, TIGD6, APEH, MAGEA2B, SACK1E, SLC25A44
